Gene list: GOMF_RNA_FOLDING_CHAPERONE
Species: Homo sapiens
Database: MSigDB 2026.2.Hs, GO molecular function
Description: RNA folding chaperone
Exact source: GO:0140691

Members (6):
- MCAT (malonyl-CoA-acyl carrier protein transacylase)
- MTERF4 (mitochondrial transcription termination factor 4)
- NOA1 (nitric oxide associated 1)
- IMP4 (IMP U3 small nucleolar ribonucleoprotein 4)
- WRAP53 (WD repeat containing antisense to TP53)
- ERAL1 (Era like 12S mitochondrial rRNA chaperone 1)
